# metanephric connecting tubule development

Organism: Rattus norvegicus
Source: Gene Ontology annotations
Aspect: biological process
Evidence codes: IEA electronic annotation; ISO sequence orthology

The process whose specific outcome is the progression of the metanephric connecting tubule over time, from its formation to the mature structure. The metanephric connecting tubule is a tubular segment of the metanephric nephron; it connects the distal convoluted tubule to the collecting duct in the metanephros.

Genes annotated directly (1):
- Calb1 (calbindin 1): involved in, IEA; ISO

Identifier: GO:0072286
Synonyms: metanephric connecting duct development
Parent terms: is a connecting tubule development; is a metanephric nephron tubule development
